Organism: Mus musculus
Source: Mouse Genome Informatics, Mammalian Phenotype annotations of single-gene genotypes

Genes whose perturbation gives this phenotype (3):
- Reln (reelin): Reln<rl-5J>/Reln<rl-5J>
- Msx2 (msh homeobox 2): Msx2<tm1Rilm>/Msx2<tm1Rilm> PMID:10742104
- tmgc4: tmgc4/tmgc4

Phenotype: obsolete delaminated cerebellar granule layer
OBSOLETE splitting or disorganization of the deepest of the three layers of the cerebellum that contains granule cells
Identifier: MP:0000887
Synonyms: delaminated IGL; delaminated internal granule layer
